Organism: Drosophila melanogaster
Source: Alliance of Genome Resources curated wild-type expression (part 2 of 2)

Genes expressed here, continued:
- Galk: (embryonic stage 16, RNA in situ); (embryonic stage 13, RNA in situ); 2 more
- GATAe: (embryonic stage 15, RNA in situ); (embryonic stage 13, RNA in situ); 2 more
- GCS2beta: (embryonic stage 14, RNA in situ); (embryonic stage 13, RNA in situ); 2 more
- Gdh (Glutamate dehydrogenase): (embryonic stage 13, RNA in situ); (embryonic stage 14, RNA in situ); 2 more
- Gdi: (embryonic stage 15, RNA in situ); (embryonic stage 13, RNA in situ); 2 more
- Gfat2 (Glutamine:fructose-6-phosphate aminotransferase 2): (embryonic stage 15, RNA in situ); (embryonic stage 14, RNA in situ); 2 more
- Ggt-1: (embryonic stage 15, RNA in situ); (embryonic stage 13, RNA in situ); 2 more
- GlcAT-I: (embryonic stage 16, RNA in situ); (embryonic stage 15, RNA in situ); 2 more
- GlcAT-P: (embryonic stage 15, RNA in situ); (embryonic stage 14, RNA in situ); 2 more
- GM130: (embryonic stage 13, RNA in situ); (embryonic stage 14, RNA in situ); 2 more
- Gmppa: (embryonic stage 15, RNA in situ); (embryonic stage 14, RNA in situ); 2 more
- Gmppb: (embryonic stage 16, RNA in situ); (embryonic stage 14, RNA in situ); 2 more
- Gnpnat: (embryonic stage 15, RNA in situ); (embryonic stage 13, RNA in situ); 2 more
- Gp93: (embryonic stage 14, RNA in situ); (embryonic stage 15, RNA in situ); 2 more
- Grp170: (embryonic stage 15, RNA in situ); (embryonic stage 16, RNA in situ); 2 more
- GstD1: (embryonic stage 16, RNA in situ); (embryonic stage 15, RNA in situ); 2 more
- GstD3: (embryonic stage 16, RNA in situ); (embryonic stage 13, RNA in situ); 2 more
- GstD7: (embryonic stage 15, RNA in situ); (embryonic stage 16, RNA in situ); 2 more
- GstD8: (embryonic stage 15, RNA in situ); (embryonic stage 14, RNA in situ); 2 more
- GstE6: (embryonic stage 16, RNA in situ); (embryonic stage 14, RNA in situ); 2 more
- GstS1 (Glutathione S transferase S1): (embryonic stage 16, RNA in situ); (embryonic stage 15, RNA in situ); 2 more
- gukh: (embryonic stage 15, RNA in situ); (embryonic stage 16, RNA in situ); 2 more
- Hacd1: (embryonic stage 16, RNA in situ); (embryonic stage 14, RNA in situ); 2 more
- Hayan: (embryonic stage 13, RNA in situ); (embryonic stage 15, RNA in situ); 2 more
- hfw: (embryonic stage 16, RNA in situ); (embryonic stage 15, RNA in situ); 2 more
- hh: (embryonic stage 15, RNA in situ) PMID:17707365; (embryonic stage 14, RNA in situ) PMID:17707365; 2 more
- Hr78: (embryonic stage 16, RNA in situ); (embryonic stage 15, RNA in situ); 2 more
- Hsdl2: (embryonic stage 13, RNA in situ); (embryonic stage 15, RNA in situ); 2 more
- hui: (embryonic stage 15, RNA in situ); (embryonic stage 16, RNA in situ); 2 more
- ifc: (embryonic stage 16, RNA in situ); (embryonic stage 14, RNA in situ); 2 more
- ImpL2: (embryonic stage 15, RNA in situ); (embryonic stage 14, RNA in situ); 2 more
- Inx2: (embryonic stage 15, immunohistochemistry) PMID:17707365; (embryonic stage 16, RNA in situ); 10 more
- Inx3: (embryonic stage 16, RNA in situ); (embryonic stage 13, RNA in situ); 2 more
- IP3K2: (embryonic stage 14, RNA in situ); (embryonic stage 15, RNA in situ); 2 more
- Kal1: (embryonic stage 14, RNA in situ) PMID:15533820
- Kank: (embryonic stage 13, RNA in situ); (embryonic stage 14, RNA in situ); 2 more
- Kaz-m1: (embryonic stage 16, RNA in situ); (embryonic stage 13, RNA in situ); 2 more
- kcc: (embryonic stage 14, RNA in situ); (embryonic stage 15, RNA in situ); 2 more
- KdelR (KDEL receptor): (embryonic stage 14, RNA in situ); (embryonic stage 15, RNA in situ); 4 more
- kkv: (embryonic stage 16, RNA in situ); (embryonic stage 13, RNA in situ); 2 more
- Klc: (embryonic stage 13, RNA in situ); (embryonic stage 16, RNA in situ); 2 more
- kmr: (embryonic stage 15, RNA in situ); (embryonic stage 14, RNA in situ); 2 more
- kni: (embryonic stage 13, RNA in situ); (embryonic stage 16, RNA in situ); 2 more
- l(1)G0289: (embryonic stage 15, RNA in situ); (embryonic stage 14, RNA in situ); 2 more
- laza: (embryonic stage 14, RNA in situ); (embryonic stage 13, RNA in situ); 2 more
- Lgr1: (embryonic stage 14, RNA in situ); (embryonic stage 13, RNA in situ); 2 more
- Lim3: (embryonic stage 13, RNA in situ); (embryonic stage 16, RNA in situ); 2 more
- Lime: (embryonic stage 13, RNA in situ); (embryonic stage 14, RNA in situ); 2 more
- Lip1: (embryonic stage 16, RNA in situ); (embryonic stage 15, RNA in situ); 2 more
- lncRNA:CR43836: (embryonic stage 15, RNA in situ); (embryonic stage 16, RNA in situ); 2 more
- lqfR: (embryonic stage 15, RNA in situ); (embryonic stage 14, RNA in situ); 2 more
- Mcad: (embryonic stage 16, RNA in situ); (embryonic stage 13, RNA in situ); 2 more
- meigo: (embryonic stage 13, RNA in situ); (embryonic stage 14, RNA in situ); 2 more
- mesh: (embryonic stage 14, RNA in situ); (embryonic stage 16, RNA in situ); 2 more
- mew: (embryonic stage 16, RNA in situ); (embryonic stage 14, RNA in situ); 2 more
- mey: (embryonic stage 15, RNA in situ); (embryonic stage 16, RNA in situ); 2 more
- mfas (midline fasciclin): (embryonic stage 15, RNA in situ); (embryonic stage 16, RNA in situ); 2 more
- Mhc: (embryonic stage 17, immunohistochemistry) PMID:14998929
- mirr: (embryonic stage 16, RNA in situ); (embryonic stage 13, RNA in situ); 2 more
- Mmp1: (embryonic stage 16, RNA in situ); (embryonic stage 15, RNA in situ); 2 more
- Moe: (embryonic stage 15, RNA in situ); (embryonic stage 13, RNA in situ); 2 more
- mtg: (embryonic stage 14, RNA in situ); (embryonic stage 13, RNA in situ); 2 more
- Mtpbeta: (embryonic stage 13, RNA in situ); (embryonic stage 16, RNA in situ); 2 more
- Muc26B (Mucin 26B): (embryonic stage 15, RNA in situ); (embryonic stage 14, RNA in situ); 2 more
- Myc (Myc): (embryonic stage 15, RNA in situ); (embryonic stage 16, RNA in situ); 2 more
- myd: (embryonic stage 16, RNA in situ); (embryonic stage 14, RNA in situ); 2 more
- Nek2: (embryonic stage 13, RNA in situ); (embryonic stage 15, RNA in situ); 2 more
- NetA: (embryonic stage 16, RNA in situ); (embryonic stage 14, RNA in situ); 2 more
- NK7.1: (embryonic stage 13, RNA in situ); (embryonic stage 15, RNA in situ); 2 more
- Nle: (embryonic stage 14, RNA in situ); (embryonic stage 16, RNA in situ); 2 more
- Nmda1: (embryonic stage 13, RNA in situ); (embryonic stage 14, RNA in situ); 2 more
- nolo: (embryonic stage 13, RNA in situ); (embryonic stage 16, RNA in situ); 2 more
- Nost: (embryonic stage 16, RNA in situ); (embryonic stage 14, RNA in situ); 2 more
- nst: (embryonic stage 13, RNA in situ); (embryonic stage 14, RNA in situ); 2 more
- NT1: (embryonic stage 16, RNA in situ); (embryonic stage 14, RNA in situ); 2 more
- Nt5b: (embryonic stage 13, RNA in situ); (embryonic stage 15, RNA in situ); 2 more
- nub: (embryonic stage 14, RNA in situ); (embryonic stage 16, RNA in situ); 2 more
- Nup54: (embryonic stage 16, RNA in situ); (embryonic stage 14, RNA in situ); 2 more
- Oatp33Eb (Organic anion transporting polypeptide 33Eb): (embryonic stage 16, RNA in situ); (embryonic stage 15, RNA in situ); 2 more
- obst-J: (embryonic stage 13, RNA in situ); (embryonic stage 16, RNA in situ); 2 more
- odd (odd skipped): (embryonic stage 13, RNA in situ); (embryonic stage 14, RNA in situ); 2 more
- Orct2 (Organic cation transporter 2): (embryonic stage 15, RNA in situ); (embryonic stage 13, RNA in situ); 2 more
- Orp8 (Oxysterol-binding protein-related protein 8): (embryonic stage 14, RNA in situ); (embryonic stage 13, RNA in situ); 2 more
- Osi14: (embryonic stage 14, RNA in situ); (embryonic stage 15, RNA in situ); 2 more
- Osi24 (Osiris 24): (embryonic stage 16, RNA in situ); (embryonic stage 15, RNA in situ); 2 more
- Ost48: (embryonic stage 14, RNA in situ); (embryonic stage 15, RNA in situ); 2 more
- p24-1: (embryonic stage 14, RNA in situ); (embryonic stage 16, RNA in situ) PMID:21041443; 3 more
- P58IPK (P58IPK): (embryonic stage 15, RNA in situ); (embryonic stage 16, RNA in situ); 2 more
- path: (embryonic stage 15, RNA in situ); (embryonic stage 16, RNA in situ); 3 more
- pdm2: (embryonic stage 13, RNA in situ); (embryonic stage 14, RNA in situ); 2 more
- Pex11c: (embryonic stage 15, RNA in situ); (embryonic stage 13, RNA in situ); 2 more
- Pgant4: (embryonic stage 17, RNA in situ) PMID:16251381; (embryonic stage 16, RNA in situ) PMID:16251381
- Pgant6: (embryonic stage 16, RNA in situ); (embryonic stage 15, RNA in situ); 2 more
- PH4alphaPV: (embryonic stage 13, RNA in situ); (embryonic stage 14, RNA in situ); 2 more
- Phk-3: (embryonic stage 13, RNA in situ); (embryonic stage 14, RNA in situ); 2 more
- Phm (Peptidylglycine-alpha-hydroxylating monooxygenase): (embryonic stage 15, RNA in situ); (embryonic stage 14, RNA in situ); 2 more
- pit: (embryonic stage 16, RNA in situ); (embryonic stage 15, RNA in situ); 2 more
- Pitslre: (embryonic stage 14, RNA in situ); (embryonic stage 15, RNA in situ); 2 more
- Pld: (embryonic stage 15, RNA in situ); (embryonic stage 13, RNA in situ); 2 more
- ple: (embryonic stage 16, RNA in situ); (embryonic stage 14, RNA in situ); 2 more
- pnt: (embryonic stage 14, RNA in situ); (embryonic stage 15, RNA in situ); 2 more
- prage: (embryonic stage 14, RNA in situ); (embryonic stage 15, RNA in situ); 2 more
- Prip: (embryonic stage 16, RNA in situ); (embryonic stage 13, RNA in situ); 2 more
- Prx4: (embryonic stage 15, RNA in situ); (embryonic stage 13, RNA in situ); 2 more
- Pvf1: (embryonic stage 14, RNA in situ); (embryonic stage 15, RNA in situ); 2 more
- Rab6: (embryonic stage 14, RNA in situ); (embryonic stage 16, RNA in situ); 2 more
- Rel: (embryonic stage 16, RNA in situ); (embryonic stage 13, RNA in situ); 2 more
- rg: (embryonic stage 13, RNA in situ); (embryonic stage 14, RNA in situ); 2 more
- RhoU: (embryonic stage 16, RNA in situ); (embryonic stage 13, RNA in situ); 2 more
- Rint1: (embryonic stage 16, RNA in situ); (embryonic stage 15, RNA in situ); 2 more
- ry: (embryonic stage 15, RNA in situ); (embryonic stage 14, RNA in situ); 2 more
- sand (sandman): (embryonic stage 14, RNA in situ); (embryonic stage 13, RNA in situ); 2 more
- Sarm: (embryonic stage 13, RNA in situ); (embryonic stage 16, RNA in situ); 2 more
- schlank: (embryonic stage 15, RNA in situ); (embryonic stage 13, RNA in situ); 2 more
- scrib: (embryonic stage 14, RNA in situ); (embryonic stage 15, RNA in situ); 2 more
- SdhA: (embryonic stage 14, RNA in situ); (embryonic stage 13, RNA in situ); 2 more
- Sec22: (embryonic stage 13, RNA in situ); (embryonic stage 15, RNA in situ); 2 more
- Sec23: (embryonic stage 13, RNA in situ); (embryonic stage 15, RNA in situ); 2 more
- Sec61beta: (embryonic stage 16, RNA in situ) PMID:21041443
- sel: (embryonic stage 15, RNA in situ); (embryonic stage 14, RNA in situ); 2 more
- Ser: (embryonic stage 15, immunohistochemistry) PMID:9716725; (embryonic stage 15, in situ reporter) PMID:9716725
- shg (shotgun): (embryonic stage 13, RNA in situ); (embryonic stage 15, RNA in situ); 2 more
- sit (stuck in traffic): (embryonic stage 15, RNA in situ); (embryonic stage 14, RNA in situ); 2 more
- slbo: (embryonic stage 15, RNA in situ) PMID:1459454; (embryonic stage 15, immunohistochemistry) PMID:1459454; 2 more
- Slh: (embryonic stage 15, RNA in situ); (embryonic stage 13, RNA in situ); 2 more
- slp1: (embryonic stage 13, RNA in situ); (embryonic stage 15, RNA in situ); 2 more
- snsl (snustorr snarlik): (embryonic stage 14, RNA in situ); (embryonic stage 15, RNA in situ); 2 more
- Spase22-23: (embryonic stage 16, RNA in situ); (embryonic stage 13, RNA in situ); 2 more
- Spase25: (embryonic stage 16, RNA in situ); (embryonic stage 16, RNA in situ) PMID:21041443; 3 more
- spir: (embryonic stage 16, RNA in situ); (embryonic stage 15, RNA in situ); 2 more
- Spn100A (Serpin 100A): (embryonic stage 15, RNA in situ); (embryonic stage 16, RNA in situ); 2 more
- Spn27A (Serpin 27A): (embryonic stage 14, RNA in situ); (embryonic stage 13, RNA in situ); 2 more
- Spn88Ea: (embryonic stage 14, RNA in situ); (embryonic stage 13, RNA in situ); 2 more
- Spp: (embryonic stage 14, RNA in situ) PMID:15716490; (embryonic stage 13, RNA in situ) PMID:15716490; 1 more
- SREBP (Sterol regulatory element binding protein): (embryonic stage 15, RNA in situ); (embryonic stage 14, RNA in situ); 2 more
- SrpRalpha: (embryonic stage 16, RNA in situ) PMID:21041443
- Ssk: (embryonic stage 13, RNA in situ); (embryonic stage 15, RNA in situ); 2 more
- St1: (embryonic stage 15, RNA in situ) PMID:23865965; (embryonic stage 15, RNA in situ); 3 more
- St3: (embryonic stage 14, RNA in situ) PMID:23865965
- Stat92E: (embryonic stage 14, RNA in situ); (embryonic stage 13, RNA in situ); 2 more
- Stt3B: (embryonic stage 16, RNA in situ); (embryonic stage 14, RNA in situ); 2 more
- Sulf1: (embryonic stage 16, RNA in situ); (embryonic stage 14, RNA in situ); 2 more
- Swim: (embryonic stage 14, RNA in situ); (embryonic stage 16, RNA in situ); 2 more
- Tapdelta: (embryonic stage 15, RNA in situ); (embryonic stage 13, RNA in situ); 2 more
- TBC1D23: (embryonic stage 13, RNA in situ); (embryonic stage 15, RNA in situ); 2 more
- TfIIFalpha (Transcription factor IIFalpha): (embryonic stage 15, RNA in situ); (embryonic stage 14, RNA in situ); 2 more
- tgy: (embryonic stage 16, RNA in situ); (embryonic stage 15, RNA in situ); 3 more
- ThrRS: (embryonic stage 15, RNA in situ); (embryonic stage 16, RNA in situ); 2 more
- tim: (embryonic stage 13, RNA in situ); (embryonic stage 15, RNA in situ); 2 more
- TM9SF2: (embryonic stage 15, RNA in situ); (embryonic stage 13, RNA in situ); 2 more
- Tmhs: (embryonic stage 16, RNA in situ); (embryonic stage 15, RNA in situ); 2 more
- Tpc1: (embryonic stage 13, RNA in situ); (embryonic stage 14, RNA in situ); 2 more
- TppII (Tripeptidyl-peptidase II): (embryonic stage 14, RNA in situ); (embryonic stage 16, RNA in situ); 2 more
- Tre1: (embryonic stage 16, RNA in situ); (embryonic stage 13, RNA in situ); 2 more
- trol: (embryonic stage 14, RNA in situ); (embryonic stage 15, RNA in situ); 2 more
- Tsf2: (embryonic stage 16, RNA in situ); (embryonic stage 15, RNA in situ); 2 more
- Tsp (Thrombospondin): (embryonic stage 13, RNA in situ); (embryonic stage 16, RNA in situ); 2 more
- Tsp42Ea: (embryonic stage 14, RNA in situ); (embryonic stage 13, RNA in situ); 2 more
- Tsp42Ed: (embryonic stage 13, RNA in situ); (embryonic stage 16, RNA in situ); 2 more
- Tsp42Ee: (embryonic stage 16, RNA in situ); (embryonic stage 13, RNA in situ); 2 more
- Tsp42Ef: (embryonic stage 16, RNA in situ); (embryonic stage 13, RNA in situ); 2 more
- Tsp74F: (embryonic stage 14, RNA in situ); (embryonic stage 13, RNA in situ); 2 more
- Tsp96F: (embryonic stage 16, RNA in situ); (embryonic stage 13, RNA in situ); 2 more
- ttk: (embryonic stage 13, RNA in situ); (embryonic stage 14, RNA in situ); 2 more
- twr: (embryonic stage 15, RNA in situ); (embryonic stage 14, RNA in situ); 2 more
- UK114: (embryonic stage 16, RNA in situ); (embryonic stage 15, RNA in situ); 2 more
- UQCR-C2: (embryonic stage 15, RNA in situ); (embryonic stage 13, RNA in situ); 2 more
- VhaSFD: (embryonic stage 14, RNA in situ); (embryonic stage 13, RNA in situ); 2 more
- wg: (embryonic stage 16, RNA in situ); (embryonic stage 14, RNA in situ); 5 more
- Wnt4: (embryonic stage 13, RNA in situ); (embryonic stage 15, RNA in situ); 2 more
- wol: (embryonic stage 16, RNA in situ); (embryonic stage 13, RNA in situ); 2 more
- Xbp1: (embryonic stage 15, RNA in situ); (embryonic stage 16, RNA in situ); 2 more
- yemG4: (embryonic stage 14, RNA in situ) PMID:1699639; (embryonic stage 17, RNA in situ) PMID:1699639; 3 more
- yip2: (embryonic stage 16, RNA in situ); (embryonic stage 15, RNA in situ); 2 more
- zetaCOP: (embryonic stage 16, RNA in situ) PMID:21041443
- Zip48C: (embryonic stage 13, RNA in situ); (embryonic stage 15, RNA in situ); 2 more
- Zw10: (embryonic stage 16, RNA in situ); (embryonic stage 15, RNA in situ); 2 more

Further genes annotated to more specific terms (19):
speck, CG10654, Idh, RpL3, Osi2, Rcd6, CG13698, Lis-1, CG5966, Hmu, CG11147, CG17047, fra, Jheh2, sob, fj, CG6051, Mes2, Pgant5

Structure: embryonic proventriculus
Proventriculus of the embryo. It contains three distinct cell layers: inner, intermediate and outer. At the anterior end, corresponding to the most anterior region of the midgut, imaginal cells are found at the level of the intermediate layer.
Identifier: FBbt:00005607
Parent terms: is a proventriculus; part of presumptive embryonic/larval digestive system
Child terms with annotated genes: embryonic proventriculus inner layer (61); embryonic proventriculus intermediate layer (27); embryonic proventriculus outer layer (1)
